negative regulation of interleukin-23 production
Homo sapiens, miEAA, miRPathDB GO Biological process mature

microRNAs (1):
- hsa-miR-146a-5p
